cation-transporting ATPase complex (GO:0090533)
Mus musculus, miEAA, GO Annotations indirect mature

microRNAs (1):
mmu-miR-9-5p
